# TSC2

Organism: Homo sapiens
Source: Enrichr library BioPlex 2017
Set type: proteins that physically interact with the named protein or belong to its complex
Resource: http://bioplex.hms.harvard.edu/

Genes (11):
PNKD, P4HA2, CD83, P4HA3, SIGLECL1, COL20A1, PRKCSH, CD79B, RP2, FAM221B, TBC1D7
